Disease: episodic ataxia type 9
Species: Mus musculus
Database: Alliance of Genome Resources disease annotations
Description: An episodic ataxia that is characterized by onset of ataxic episodes in the first years of life that has material basis in heterozygous mutation in the SCN2A gene on chromosome 2q23.
Identifier: DOID:0060965
Synonyms: EA9
Parent terms: is a autosomal dominant disease; is a episodic ataxia
Evidence codes: IEA electronic annotation

Associated genes (1):
- Scn2a (sodium channel, voltage-gated, type II, alpha): implicated via orthology, IEA based on SCN2A (Hsa)
